Gene list: SLX5
Species: Saccharomyces cerevisiae
Database: YeastEnrichr library PPI Hubs BioGRID 2018
Set type: interaction partners of the named gene

Genes (60):
- ATG1 (serine/threonine protein kinase ATG1)
- BIR1 (survivin)
- CBF2 (Cbf2p)
- CCR4 (CCR4-NOT core exoribonuclease subunit CCR4)
- CSE4 (centromeric DNA-binding histone H3-like protein CSE4)
- CTF19 (Ctf19p)
- DHH1 (DExD/H-box ATP-dependent RNA helicase DHH1)
- ELG1 (Elg1p)
- ESC2 (Esc2p)
- EUC1 (Euc1p)
- HEK2 (Hek2p)
- HSL1 (protein kinase HSL1)
- IPL1 (aurora kinase)
- ISW1 (chromatin-remodeling ATPase ISW1)
- JSN1 (Jsn1p)
- KAR9 (Kar9p)
- KIP1 (Kip1p)
- KSP1 (putative serine/threonine protein kinase KSP1)
- LIN1 (U5 snRNP complex subunit LIN1)
- LSM1 (Lsm1p)
- LSM3 (U4/U6-U5 snRNP complex subunit LSM3)
- MATALPHA2 (homeodomain mating type protein alpha2)
- MOT1 (DNA-binding ATPase)
- NCB2 (negative cofactor 2 transcription regulator complex subunit NCB2)
- NDC80 (kinetochore-associated Ndc80 complex subunit NDC80)
- NFI1 (SUMO ligase NFI1)
- NSE5 (Smc5-Smc6 complex subunit NSE5)
- PRK1 (serine/threonine protein kinase PRK1)
- PRP9 (SF3a splicing factor complex subunit PRP9)
- PRR1 (serine/threonine protein kinase PRR1)
- PTP2 (tyrosine protein phosphatase PTP2)
- RAD52 (recombinase RAD52)
- RPN5 (proteasome regulatory particle lid subunit RPN5)
- SIR2 (NAD-dependent histone deacetylase SIR2)
- SIZ1 (SUMO ligase SIZ1)
- SKY1 (serine/threonine protein kinase SKY1)
- SLX5 (SUMO-targeted ubiquitin ligase complex subunit SLX5)
- SLX8 (SUMO-targeted ubiquitin ligase complex subunit SLX8)
- SMT3 (SUMO family protein SMT3)
- SNP1 (U1 snRNP complex subunit SNP1)
- SPC25 (kinetochore-associated Ndc80 complex subunit SPC25)
- SPC42 (Spc42p)
- SRS2 (DNA helicase SRS2)
- SSK1 (mitogen-activated protein kinase kinase kinase SSK1)
- SSK2 (mitogen-activated protein kinase kinase kinase SSK2)
- SUMO1
- THP3 (Thp3p)
- UBC
- UBC4 (E2 ubiquitin-conjugating protein UBC4)
- UBC5 (E2 ubiquitin-conjugating protein UBC5)
- UBC9 (E2 SUMO-conjugating protein UBC9)
- UBE2D2
- UBE2E1
- UBE2N
- UBI4 (ubiquitin)
- ULS1 (translocase ULS1)
- WSS1 (metalloendopeptidase WSS1)
- YCK1 (serine/threonine protein kinase YCK1)
- YCK2 (serine/threonine protein kinase YCK2)
- YRO2 (Yro2p)
